Phenotype: Scanning speech
Species: Homo sapiens
Database: Human Phenotype Ontology gene annotations
Description: An abnormal pattern of speech in which the words are as if measured or scanned; there is a pause after every syllable, and the syllables themselves are pronounced slowly.
Identifier: HP:0002168
Synonyms: Explosive speech
Parent terms: is a Abnormal speech pattern

Genes with this phenotype in their diseases (16):
- ATXN10 (ataxin 10): Spinocerebellar ataxia type 10 (ORPHA:98761, frequent); spinocerebellar ataxia type 10 (OMIM:603516)
- PNPLA6 (patatin like domain 6, lysophospholipase): Boucher-Neuhauser syndrome (OMIM:215470)
- PLP1 (proteolipid protein 1): Pelizaeus-Merzbacher spectrum disorder (OMIM:312080)
- CCDC88C (coiled-coil and HOOK domain protein 88C): spinocerebellar ataxia type 40 (OMIM:616053, 2/2); Spinocerebellar ataxia type 40 (ORPHA:423275, frequent)
- ATXN1 (ataxin 1): spinocerebellar ataxia type 1 (OMIM:164400)
- PAX6 (paired box 6): Aniridia-cerebellar ataxia-intellectual disability syndrome (ORPHA:1065, frequent)
- GOSR2 (golgi SNAP receptor complex member 2): muscular dystrophy, congenital, with or without seizures (OMIM:620166, 1/2)
- SACS (sacsin molecular chaperone): Charlevoix-Saguenay spastic ataxia (OMIM:270550)
- CP (ceruloplasmin): aceruloplasminemia (OMIM:604290)
- DAB1 (DAB adaptor protein 1): Spinocerebellar ataxia type 37 (ORPHA:363710, frequent)
- TPP1 (tripeptidyl peptidase 1): Childhood-onset autosomal recessive slowly progressive spinocerebellar ataxia (ORPHA:284324, frequent); autosomal recessive spinocerebellar ataxia 7 (OMIM:609270, 1/1)
- APTX (aprataxin): coenzyme Q10 deficiency, primary, 1 (OMIM:607426)
- TMEM240 (transmembrane protein 240): spinocerebellar ataxia type 21 (OMIM:607454)
- SLC25A15 (solute carrier family 25 member 15): ornithine translocase deficiency (OMIM:238970, 1/2)
- ITPR1 (inositol 1,4,5-trisphosphate receptor type 1): spinocerebellar ataxia type 15/16 (OMIM:606658); Aniridia-cerebellar ataxia-intellectual disability syndrome (ORPHA:1065, frequent)
- COQ2 (coenzyme Q2, polyprenyltransferase): coenzyme Q10 deficiency, primary, 1 (OMIM:607426)
